oxidoreductase activity acting on single donors with incorporation of molecular oxygen incorporation of two atoms of oxygen
Homo sapiens, miEAA, miRPathDB GO Molecular function mature

microRNAs (1):
hsa-miR-589-5p
